# response to unfolded protein

Organism: Xenopus tropicalis
Source: Gene Ontology annotations
Aspect: biological process
Evidence codes: IEA electronic annotation

Any process that results in a change in state or activity of a cell or an organism (in terms of movement, secretion, enzyme production, gene expression, etc.) as a result of an unfolded protein stimulus.

Genes annotated directly (3):
- crebrf (CREB3 regulatory factor): acts upstream of or within, IEA
- hsph1 (heat shock protein family H (Hsp110) member 1): acts upstream of or within, IEA
- jkamp (JNK1/MAPK8 associated membrane protein): acts upstream of or within, IEA

Further genes annotated to more specific terms (32):
tmtc4, parp16, ern1, edem3, tp63, tmbim4, hspb8, atf6, parp8, atf6b, ern2, tbl2, serp1, derl2, os9, hspa5, hspd1, derl1, dnajc10, parp6, herpud1, erlec1, eif2s1, selenos, wfs1,
amfr, edem2, xbp1, vapb, tmbim6, yod1, cdk5rap3

Identifier: GO:0006986
Parent terms: is a response to topologically incorrect protein
Child terms with annotated genes: cellular response to unfolded protein (32)
